Bulging fontanelle
Homo sapiens, Human Phenotype Ontology gene annotations

An outward curving of a fontanelle, which occurs when fluid builds up in the brain or the brain swells, causing increased pressure inside the skull.

Identifier: HP:6000647
Synonyms: Tense fontanelle
Parent terms: is a Abnormal fontanelle morphology

Genes with this phenotype in their diseases (1):
- IRF4 (interferon regulatory factor 4): immunodeficiency 131 (OMIM:621097, 1/1)
